Organism: Gallus gallus
Source: Gene Ontology annotations
Aspect: cellular component
Evidence codes: IBA biological aspect of ancestor; IEA electronic annotation; ISS sequence or structural similarity

Genes annotated directly (1):
- SCNN1A: part of, IBA; IEA; ISS

Genes annotated directly: part of, IBA; IEA (4):
SCNN1B, SCNN1D, SCNN1G, UNC80

Further genes annotated to more specific terms (22):
CACNA1B, A0A8V1A1B4, CACNA1G, SCN3B, NALCN, SCN3A, SCN1B, GRIK4, A0A8V0YXB0, SCN5A, CACNA1S, LOC395944, SCN1A, SCN4B, SCN8A, GRIK3, SCN9A, GRIK1, SCN11A, CACNA1F, SCN2A, SCN4A

GO term: sodium channel complex
An ion channel complex through which sodium ions pass.
Identifier: GO:0034706
Parent terms: is a cation channel complex
Child terms with annotated genes: voltage-gated sodium channel complex (19); kainate selective glutamate receptor complex (3)
